Tissue kallikrein (KLK1)
Therapeutic Target Database, literature-reported target

Gene: KLK1
Synonyms: Kidney/pancreas/salivary gland kallikrein; Kallikrein1; Kallikrein-1
Class: Peptidase
EC number: EC 3.4.21.35
Function: Glandular kallikreins cleave Met-Lys and Arg-Ser bonds in kininogen to release Lys-bradykinin.

Drugs by highest clinical status
Investigative: VA-118020 (inhibitor); SBTI (inhibitor); example 131 [WO2009133348] (inhibitor)
